TG(20:3n6/14:1(9Z)/o-18:0)
Homo sapiens, Harmonizome dataset HMDB Metabolites of Enzymes

Link: http://www.hmdb.ca/metabolites/HMDB53748
Set type: metabolite
Association: protein-metabolite associations by manual literature curation
Measurement: association by literature curation

Genes (34):
APOB APOA5 PNLIPRP1 LIPA APOC3 CPT1B MOGAT1 MGLL MOGAT2 CES1 LIPF APOA1 MOGAT3 APOA4 LIPC CETP CPT2 DGAT2 PNPLA3 PNLIP LPL DGAT1 APOE SLC27A1 CPT1A
LIPE LIPG PNLIPRP2 PNPLA4 PLB1 P4HB CEL MTTP CD36
